Organism: Candida parapsilosis CDC317
Source: Gene Ontology annotations
Aspect: biological process
Evidence codes: IEA electronic annotation

Genes annotated directly (3):
- CPAR2_207780 (catalase): acts upstream of or within, IEA
- CPAR2_404840 (peroxiredoxin): acts upstream of or within, IEA
- CPAR2_603150 (glutathione peroxidase): acts upstream of or within, IEA

GO term: cellular detoxification of hydrogen peroxide
Any process that reduces or removes the toxicity of hydrogen peroxide in a cell. These include transport of hydrogen peroxide away from sensitive areas and to compartments or complexes whose purpose is sequestration.
Identifier: GO:0061692
Parent terms: is a detoxification of hydrogen peroxide; is a cellular oxidant detoxification; part of cellular response to hydrogen peroxide
